central nervous system formation (GO:0021556)
Mus musculus, miEAA, GO Annotations indirect mature

microRNAs (3):
- mmu-miR-144-3p
- mmu-miR-383-5p
- mmu-miR-677-5p
